Curated gene-disease associations, DisGeNET
Organism: Homo sapiens

Adenylosuccinate lyase deficiency type 4: ADSL
Adiponectin Deficiency: ADIPOQ
Adjustment Disorders: HDAC5
Adjustment Sleep Disorder: RAI1
Adolescent Gynecomastia: PRL
Adrenal Cortex Diseases: POMC
Adrenal Gland Diseases: CGA
Adrenal Gland Pheochromocytoma: EGLN1
Adrenal Hypoplasia, Cytomegalic Type: CDKN1C
Adrenal Insufficiency, Congenital, With 46,Xy Sex Reversal: CYP11A1
Adrenal cortical hypofunction: NR5A1
Adrenal hyperplasia 2: HSD3B2
Adrenal hyperplasia, congenital, type 5: CYP17A1, CYB5A
Adrenocorticotropic hormone (ACTH) deficiency (disorder): TBX19
Adult Acute Myeloblastic Leukemia: CEBPA
Adult Craniopharyngioma: BRAF, CTNNB1
Adult Glycogen Storage Disease Type II: GAA, TNNT2
Adult Malignant Peripheral Nerve Sheath Tumor: NF1
Adult Neuroaxonal Dystrophy: NAGA, TECPR2
Adult Pelizaeus-Merzbacher Disease: LMNB1, PLP1
Adult Rickets: MEPE
Adult Sandhoff Disease: HEXB
Adult Type Ovarian Granulosa Cell Tumor: FOXL2, GNAI2
Adult hypophosphatasia (disorder): ALPL
Adult onset autosomal dominant leukodystrophy: LMNB1
Adult-onset chronic progressive external ophthalmoplegia with mitochondrial myopathy: RRM2B, RNASEH1
Adult-onset citrullinemia type 2: SLC25A13
Adult-onset distal myopathy due to valosin containing protein mutation: VCP
Advanced Sleep-Phase Syndrome, Familial: PER2, CSNK1D, PER3
Advanced bone age: SUZ12
Age-Related Macular Degeneration type 11: CST3
Age-related cortical cataract: EPHA2
Agenesis of corpus callosum: DCC, PAK3, SIN3A
Aggressive Periodontitis: CTSC
Aggressive Systemic Mastocytosis: KIT, HMOX1
Agricultural Workers' Diseases: PON1
Airway Obstruction: PLAT, PTGFR, TFPI
Al Awadi syndrome: WNT7A
Alagille Syndrome: JAG1, NOTCH2
Alagille Syndrome 1: JAG1, NOTCH2
